autophagosome membrane docking
Sus scrofa, Gene Ontology annotations

The initial attachment of an autophagosome membrane to a target membrane, mediated by proteins protruding from the membrane of the vesicle and the target membrane. Docking requires only that the two membranes come close enough for these proteins to interact and adhere.

Identifier: GO:0016240
Synonyms: autophagic vacuole docking
Parent terms: is a organelle localization by membrane tethering; part of autophagosome maturation
Aspect: biological process
Evidence codes: IBA biological aspect of ancestor; IEA electronic annotation; ISS sequence or structural similarity

Genes annotated directly (5):
- ATG14 (autophagy related 14): involved in, IBA; IEA
- ATP2A2 (ATPase sarcoplasmic/endoplasmic reticulum Ca2+ transporting 2): involved in, ISS; IEA
- SNAP29 (synaptosome associated protein 29): involved in, IEA
- STX17 (syntaxin 17): involved in, IEA
- VAMP8 (vesicle associated membrane protein 8): involved in, IEA
